SEC14L1 (Homo sapiens): relations recorded in curated interaction databases

SEC14L1 interacts with C2CD2 (IntAct/BioGRID) [PMID 26186194, 28514442, 33961781]; CCNDBP1 (IntAct/BioGRID) [PMID 26186194, 28514442, 33961781]; CD70 (IntAct/BioGRID) [PMID 28514442, 33961781]; CDH13 (IntAct/BioGRID) [PMID 28514442, 33961781]; CEP70 (IntAct/BioGRID) [PMID 32296183]; EPB41 (HPRD) [PMID 16368544]; GPR182 (BioGRID) [PMID 33961781]; HCST (BioGRID) [PMID 33961781]; HNRNPH1 (BioGRID) [PMID 26760575]; KPTN (IntAct/BioGRID) [PMID 26186194, 28514442, 33961781]; LAMP3 (IntAct/BioGRID) [PMID 28514442, 33961781]; NCR3LG1 (IntAct/BioGRID) [PMID 28514442, 33961781]; NPTN (BioGRID) [PMID 33961781]; PGAM1 (BioGRID) [PMID 35271311]; SLC18A3 (BioGRID) [PMID 17092608]; SLC5A7 (BioGRID) [PMID 17092608]; SRSF1 (IntAct) [PMID 19116412]; TRIM67 (BioGRID) [PMID 36215168]; VIRMA (BioGRID) [PMID 29507755].